GO0006412 translation
Mus musculus, miEAA, miRWalk GO mature

microRNAs (22):
mmu-let-7b-5p, mmu-miR-101a-3p, mmu-miR-124-3p, mmu-miR-125b-5p, mmu-miR-136-5p, mmu-miR-149-5p, mmu-miR-15a-5p, mmu-miR-181a-5p, mmu-miR-19b-3p, mmu-miR-26a-5p, mmu-miR-297a-5p, mmu-miR-30a-5p, mmu-miR-30e-5p, mmu-miR-324-3p, mmu-miR-340-5p, mmu-miR-362-5p, mmu-miR-425-5p, mmu-miR-541-5p, mmu-miR-709, mmu-miR-758-3p, mmu-miR-7b-5p, mmu-miR-9-5p
